Organism: Homo sapiens
Source: Gene Ontology annotations
Aspect: biological process
Evidence codes: IBA biological aspect of ancestor; IDA direct assay; IEA electronic annotation; IMP mutant phenotype; ISS sequence or structural similarity; NAS non-traceable author statement

Genes annotated directly (26):
- AKTIP (AKT interacting protein): involved in, IMP PMID:18799622
- ANKRD27 (ankyrin repeat domain 27): acts upstream of or within, IDA PMID:16525121 | involved in, IBA
- ATG14 (autophagy related 14): involved in, IDA PMID:14617358
- BECN1 (beclin 1): involved in, IDA PMID:14617358; IMP PMID:26783301
- DMXL1 (Dmx like 1): involved in, IBA
- DMXL2 (Dmx like 2): involved in, IBA
- EEA1: involved in, NAS PMID:7768953
- EMP2 (epithelial membrane protein 2): involved in, ISS; IEA
- FHIP1B (FHF complex subunit HOOK interacting protein 1B): involved in, IMP PMID:18799622; IBA
- HOOK1 (hook microtubule tethering protein 1): involved in, IMP PMID:18799622; IEA
- HOOK2 (hook microtubule tethering protein 2): involved in, IMP PMID:18799622; IEA
- HOOK3 (hook microtubule tethering protein 3): involved in, IMP PMID:18799622
- KIF16B (kinesin family member 16B): involved in, IMP PMID:15882625
- LMTK2 (lemur tail kinase 2): involved in, IMP PMID:18429820
- PIK3C3 (phosphatidylinositol 3-kinase catalytic subunit type 3): involved in, IDA PMID:14617358; IMP PMID:14617358
- PIK3R4 (phosphoinositide-3-kinase regulatory subunit 4): involved in, IDA PMID:14617358
- PTPN23 (protein tyrosine phosphatase non-receptor type 23): involved in, IMP PMID:24821423; IBA
- RAB5A (RAB5A, member RAS oncogene family): involved in, IMP PMID:17562788
- RAB7A (RAB7A, member RAS oncogene family): involved in, IMP PMID:14617358
- RILP (Rab interacting lysosomal protein): involved in, IMP (has input EGFR) PMID:17959629; IBA
- SNF8 (SNF8 subunit of ESCRT-II): involved in, IMP (has input EGFR) PMID:17714434
- SNX16 (sorting nexin 16): involved in, IMP PMID:12813048; IBA; IEA
- STX8 (syntaxin 8): involved in, IDA PMID:10564279
- WASH3P (WASP family homolog 3, pseudogene): involved in, IMP PMID:20175130
- WDR81 (WD repeat domain 81): involved in, IMP PMID:26783301; IMP PMID:27126989
- WDR91 (WD repeat domain 91): involved in, IMP PMID:26783301; IMP PMID:27126989; IEA; IBA

Complexes and other annotated entities (1):
- Phosphatidylinositol 3-kinase complex, class III, ATG14 variant: involved in, IDA PMID:14617358

GO term: early endosome to late endosome transport
The directed movement of substances, in membrane-bounded vesicles, from the early sorting endosomes to the late sorting endosomes.
Identifier: GO:0045022
Parent terms: is a vesicle-mediated transport between endosomal compartments
